# metathoracic segment anterior compartment

Organism: Drosophila melanogaster
Source: FlyBase phenotype annotations (phenotypic class, or the anatomical structure affected)

Any embryonic segment anterior compartment (FBbt:00111533) that is part of some metathoracic segment (FBbt:00000019).

Genes whose perturbation gives this phenotype (1):
- Ubx (Ultrabithorax): Ubx<Ia.hs> PMID:7911774

Identifier: FBbt:00007636
Parent terms: is a embryonic segment anterior compartment; part of metathoracic segment; part of parasegment 5
